# 3-Methoxy-4-hydroxyphenylglycol glucuronide

Organism: Homo sapiens
Source: Harmonizome dataset HMDB Metabolites of Enzymes
Set type: metabolite
Association: protein-metabolite associations by manual literature curation
Measurement: association by literature curation

Genes (18):
- UGT2B15 (UDP glucuronosyltransferase family 2 member B15)
- UGT1A9 (UDP glucuronosyltransferase family 1 member A9)
- UGT2A1 (UDP glucuronosyltransferase family 2 member A1 complex locus)
- UGT1A6 (UDP glucuronosyltransferase family 1 member A6)
- UGT2A3 (UDP glucuronosyltransferase family 2 member A3)
- UGT2B7 (UDP glucuronosyltransferase family 2 member B7)
- UGT1A8 (UDP glucuronosyltransferase family 1 member A8)
- UGT1A3 (UDP glucuronosyltransferase family 1 member A3)
- UGT1A10 (UDP glucuronosyltransferase family 1 member A10)
- UGT2B28 (UDP glucuronosyltransferase family 2 member B28)
- UGT2B17 (UDP glucuronosyltransferase family 2 member B17)
- UGT2B11 (UDP glucuronosyltransferase family 2 member B11)
- UGT2B4 (UDP glucuronosyltransferase family 2 member B4)
- UGT1A1 (UDP glucuronosyltransferase family 1 member A1)
- GUSB (glucuronidase beta)
- UGT1A7 (UDP glucuronosyltransferase family 1 member A7)
- UGT1A4 (UDP glucuronosyltransferase family 1 member A4)
- UGT1A5 (UDP glucuronosyltransferase family 1 member A5)

Link: http://www.hmdb.ca/metabolites/HMDB00496
